Organism: Homo sapiens
Source: ChEA3 tissue library, endocrine glands
Content: genes co-expressed with the factor in samples of this tissue

Co-expressed genes (300):
ZNF44, ZNF887P, ZNF441, RP11-1070B7.2, MAGEA12, RHOQP1, NCR3LG1, RAB8B, SOCS4, TET1P1, IL23R, GPR3, MCM7, AC073091.2, VCX3A, HRK, RCOR1, SUCLA2P2, CFHR3, THAP12P3, ZNF530, MAGEC2, NUP58, MTND4P32, CSAG1,
ZNF844, ZNF625-ZNF20, GPNMB, MAGEA1, RP11-30H9.1, CTD-2561J22.2, AC004980.10, RP4-814D15.1, MAGEA2B, RP11-959I15.1, ZBTB11, ODC1, RBM24, PPM1AP1, MAGEA2, ARL5B, RBL1, RP11-272L13.4, HACD2, INTS4P2, SHOX2, RPL21P121, RALGAPA1P1, PTGS2, MTND5P26,
ZNF367, KRT18P54, WDR49, LAMP2, HDGFL1, ZNF680P1, ADCY10, RRAGD, RP11-753G20.2, GAPVD1, YES1, YWHAG, MKLN1, NEU1, IFRD1, ARRDC4, ZNF35, EZH2, TAF9, SRPK2, DYRK3, ZNF317, ZFYVE1, PAGE2, CTD-2540L5.9,
SLC19A2, HMGB1P14, NUP153, ZNF324, FERMT2, KLHL26, MTPN, PPP1R15A, RLF, MYH13, MTCYBP32, ZNF627, RP11-1070B7.3, AMD1, RASAL2, CHD1, AC009541.1, ZBTB34, ARHGAP5, MAGEA3, MTATP6P19, CTBP2P8, LSMEM1, ZNF878, USP36,
CDC25A, ATAD2, KRASP1, ALKBH1, PNP, RAD17P2, GARRE1, NUFIP2, CDKN2AIP, RP3-407E4.4, GCNT1P2, HBP1, RP11-330M2.4, ELL, SDCBP, FAM111B, DTL, RP3-406C18.2, TMEM38B, CDK2, CXADR, C4orf46, OR2L1P, ZNF473, SEPTIN7P6,
KLHL15, LCORL, RP13-228J13.6, OBP2A, MAGEA9B, RPL7AP65, E2F1, GLULP6, VGF, RP11-335E8.1, SGPP1, RP11-225N10.3, ADAM20, ATP6V1D, VDAC1P12, RP11-235P11.1, ILRUN, RBM15, ZNF136, WNT16, CTC-429C10.7, RPL23AP30, BRAF, BAZ1B, CEND1,
NBPF26, HES4, VMA21, CSAG4, AKAP9, RHEB, OTOGL, LIN54, FBXO33, GNG12, SLC6A8, ULBP3, VCX3B, ARL13B, PEX13, RP11-673E1.3, ONECUT2, ZNF700, HIF1A, RP11-272L13.2, SLC39A14, HASPIN, CELF1, AC002075.3, RRN3,
MTCO3P19, SERPINB2, PRL, B3GNT5, PI4K2A, KLF10, CD70, XRCC2, ISL2, FANCB, INSYN2A, KPNA4, OR2W6P, RP11-393I2.2, XRCC3, TIPARP, SMURF1, FRAT2, RP11-403B2.10, ZNF14, M6PR, TLCD3A, RP11-18B3.2, RNF114, VN1R82P,
AL022344.2, KRTAP19-1, HELLS, PAGE5, RPRD1B, NPAT, HBS1L, EPHA5, KIF24, PAQR3, PVR, C2orf66, COX6A1P2, ARRDC3, MTCO2P19, MDFIC, HEPACAM2, DUTP2, LBP, AC004980.7, RP11-39C10.1, WDR76, PSEN1, EAF1, KLHL11,
SCML1, ARF1P3, MARK2P8, EGFL6, MAD2L2, ATAD5, CTD-2269E23.2, C9orf153, RP11-575G13.2, CTDSPL2, CBL, BRI3, KCTD7, OCLM, E2F3, CTB-152G17.5, MMP16, PDHA1P1, MCM10, HIGD2B, ZSCAN22, GLA, TFRC, AC006539.3, SAR1A,
H2AC15, ADAM21, GAS2L3, PPM1D, ZNF443, RP11-259G18.2, MXD1, RP11-109N23.5, CTD-2666L21.2, BAG4, ATG14, CTD-2114J12.1, ZNF695, MEX3D, RBM27, RBM48P1, PHB1P12, RP11-406H23.5, POLR3D, TRPC4, ATP6V1A, PAICSP1, PPP1R12A, DSCR4, CYCS,
MIA, ZNF442, GEM, PAXBP1, PWWP2A, CDC42, PTAR1, PUM1, EIF5A2, RP11-173G21.1, LRRC66, PVRIG2P, MIPEPP1, STRIP2, NDUFB8P1, ZNF300, KYAT1, TUBB2A, MFAP3, HOXA11, PLD6, AHR, PDE12, ADCY8, TWSG1

Transcription factor: ZNF433 (zinc finger protein 433)
